Compound: benzocaine
Species: Homo sapiens
Database: DSigDB
Evidence: ChEMBL activity

Targets (1):
- CYP1A2 (cytochrome P450 family 1 subfamily A member 2): AC50 1995.26 nM
